microRNA set: Pak3
Species: Mus musculus
Database: miEAA, NPInter mature

microRNAs (2):
mmu-miR-23a-3p, mmu-miR-23b-3p
